Phenotype: increased circulating insulin level
Species: Rattus norvegicus
Database: Rat Genome Database, Mammalian Phenotype annotations
Description: greater than normal levels of insulin in blood
Identifier: MP:0002079
Synonyms: hyperinsulinaemia; hyperinsulinemia; hyperinsulinism
Parent terms: is a abnormal circulating insulin level; is a increased circulating hormone level

Genes whose perturbation gives this phenotype (6):
- Bscl2 (BSCL2 lipid droplet biogenesis associated, seipin): PMID:25934999
- Cyp2j4 (cytochrome P450, family 2, subfamily j, polypeptide 4): PMID:29656108
- Gja8 (gap junction protein, alpha 8): PMID:27871290
- Insr (insulin receptor): PMID:19017805
- Lepr (leptin receptor): PMID:27465994; PMID:28746409; PMID:16772326
- Mc4r (melanocortin 4 receptor): PMID:24400148
